Organism: Homo sapiens
Source: Harmonizome dataset GlyGen Glycosylated Proteins
Set type: glycan
Association: protein-ligand (chemical) associations curated from protein association studies
Measurement: association by literature curation

Genes (8):
RHO, JCHAIN, SERPINA1, IGHG1, IGHG3, IGHG4, IGHG2, CEL

Gene set: G81282CC
Link: https://glygen.org/glycan/G81282CC
